Phenotype: abnormal susceptibility to parasitic infection
Species: Mus musculus
Database: Mouse Genome Informatics, Mammalian Phenotype annotations of single-gene genotypes
Description: a change in the likelihood that an organism will develop ill effects from a parasitic infection or from components of or toxins produced by a parasite
Identifier: MP:0020184
Synonyms: altered susceptibility to parasitic infection
Parent terms: is a abnormal susceptibility to infection
Child terms with annotated genes: decreased susceptibility to parasitic infection (43); increased susceptibility to parasitic infection (98)

Genes whose perturbation gives this phenotype (1):
- Dusp5 (dual specificity phosphatase 5): Dusp5<tm1.1Achn>/Dusp5<tm1.1Achn> PMID:25398911

Further genes annotated to more specific terms (132):
- Ctnnb1 (catenin beta 1)
- Il17rb (interleukin 17 receptor B)
- Il3 (interleukin 3)
- Apoe (apolipoprotein E)
- Usp15 (ubiquitin specific peptidase 15)
- Myd88 (myeloid differentiation primary response gene 88)
- Il25 (interleukin 25)
- Plau (plasminogen activator, urokinase)
- Sh2d1a (SH2 domain containing 1A)
- Il12a (interleukin 12a)
- Tnfrsf1b (tumor necrosis factor receptor superfamily, member 1b)
- Itgb7 (integrin beta 7)
- Ccdc88b (coiled-coil domain containing 88B)
- Ccl2 (C-C motif chemokine ligand 2)
- Lyst (lysosomal trafficking regulator)
- Lepr (leptin receptor)
- Tnf (tumor necrosis factor)
- Jak3 (Janus kinase 3)
- Selenop (selenoprotein P)
- Irgm2 (immunity-related GTPase family M member 2)
- Cd24a (CD24a antigen)
- Tpsb2 (tryptase beta 2)
- Itpkb (inositol 1,4,5-trisphosphate 3-kinase B)
- Ier3 (immediate early response 3)
- Igha (immunoglobulin heavy constant alpha)
- Mcpt1 (mast cell protease 1)
- Cst7 (cystatin F (leukocystatin))
- Batf2 (basic leucine zipper transcription factor, ATF-like 2)
- Slamf1 (signaling lymphocytic activation molecule family member 1)
- Ucp2 (uncoupling protein 2 (mitochondrial, proton carrier))
- Itk (IL2 inducible T cell kinase)
- Bcl3 (B cell leukemia/lymphoma 3)
- Il6 (interleukin 6)
- Flt3l (FMS-like tyrosine kinase 3 ligand)
- Il4 (interleukin 4)
- Ank1 (ankyrin 1, erythroid)
- Nkg7 (natural killer cell group 7 sequence)
- Rag2 (recombination activating gene 2)
- Itgad (integrin, alpha D)
- Mif (macrophage migration inhibitory factor (glycosylation-inhibiting factor))
- Igtp (interferon gamma induced GTPase)
- Map3k14 (mitogen-activated protein kinase kinase kinase 14)
- Ciita (class II transactivator)
- Ighm (immunoglobulin heavy constant mu)
- Tbx21 (T-box 21)
- Dusp4 (dual specificity phosphatase 4)
- Retnlb (resistin like beta)
- carmelo
- Mbl1 (mannose-binding lectin (protein A) 1)
- Zbtb46 (zinc finger and BTB domain containing 46)
- Il18 (interleukin 18)
- Irgm1 (immunity-related GTPase family M member 1)
- Ebi3 (Epstein-Barr virus induced gene 3)
- Stat6 (signal transducer and activator of transcription 6)
- Mrc1 (mannose receptor, C type 1)
- Sdc1 (syndecan 1)
- Mcpt8 (mast cell protease 8)
- Il27ra (interleukin 27 receptor, alpha)
- Nfkb2 (nuclear factor of kappa light polypeptide gene enhancer in B cells 2, p49/p100)
- Fcer1g (Fc receptor, IgE, high affinity I, gamma polypeptide)
- Cd4 (CD4 antigen)
- H2-Ab1 (histocompatibility 2, class II antigen A, beta 1)
- Lgals3 (lectin, galactose binding, soluble 3)
- Pigr (polymeric immunoglobulin receptor)
- Bpgm (2,3-bisphosphoglycerate mutase)
- Il27 (interleukin 27)
- Tlr9 (toll-like receptor 9)
- Fas (Fas cell surface death receptor)
- Il10ra (interleukin 10 receptor, alpha)
- Prf1 (perforin 1 (pore forming protein))
- Slamf6 (SLAM family member 6)
- Vtcn1 (V-set domain containing T cell activation inhibitor 1)
- Gbp2 (guanylate binding protein 2)
- Vdr (vitamin D (1,25-dihydroxyvitamin D3) receptor)
- H2 (histocompatibility-2, MHC)
- Ltb (lymphotoxin B)
- Il13 (interleukin 13)
- Csf2 (colony stimulating factor 2 (granulocyte-macrophage))
- Kit (Kit proto-oncogene receptor tyrosine kinase)
- Pklr (pyruvate kinase liver and red blood cell)
- Trim25 (tripartite motif-containing 25)
- Rnf123 (ring finger protein 123)
- Bcl2a1a (B cell leukemia/lymphoma 2 related protein A1a)
- Iigp1 (interferon inducible GTPase 1)
- Cd44 (CD44 antigen)
- Nfatc2ip (nuclear factor of activated T cells, cytoplasmic, calcineurin dependent 2 interacting protein)
- Il9 (interleukin 9)
- Jchain (immunoglobulin joining chain)
- Hmox1 (heme oxygenase 1)
- Il6st (interleukin 6 signal transducer)
- Aqp4 (aquaporin 4)
- Ifi47 (interferon gamma inducible protein 47)
- Ahnak (AHNAK nucleoprotein)
- Mgl2 (macrophage galactose N-acetyl-galactosamine specific lectin 2)
- Pou2af1 (POU domain, class 2, associating factor 1)
- Ifngr1 (interferon gamma receptor 1)
- Txk (TXK tyrosine kinase)
- Fcgr2b (Fc receptor, IgG, low affinity IIb)
- Il5 (interleukin 5)
- Rgs16 (regulator of G-protein signaling 16)
- Tnfrsf1a (tumor necrosis factor receptor superfamily, member 1a)
- Il13ra1 (interleukin 13 receptor, alpha 1)
- Muc5ac (mucin 5, subtypes A and C, tracheobronchial/gastric)
- Pdcd1lg2 (programmed cell death 1 ligand 2)
- Otc (ornithine transcarbamylase)
- Aqp9 (aquaporin 9)
- Il33 (interleukin 33)
- Spta1 (spectrin alpha, erythrocytic 1)
- Il6ra (interleukin 6 receptor, alpha)
- Il12b (interleukin 12b)
- Il4ra (interleukin 4 receptor, alpha)
- Tlr2 (toll-like receptor 2)
- Nos2 (nitric oxide synthase 2, inducible)
- Klra8 (killer cell lectin-like receptor, subfamily A, member 8)
- Rtp4 (receptor transporter protein 4)
- Rel (Rel proto-oncogene, NFKB subunit)
- Foxn1 (forkhead box N1)
- Il10 (interleukin 10)
- Icam1 (intercellular adhesion molecule 1)
- Il31ra (interleukin 31 receptor A)
- Gnai2 (G protein subunit alpha i2)
- B2m (beta-2 microglobulin)
- Ccr1 (C-C motif chemokine receptor 1)
- Tyk2 (tyrosine kinase 2)
- Il15 (interleukin 15)
- Cd274 (CD274 antigen)
- Il5ra (interleukin 5 receptor, alpha)
- Ptafr (platelet-activating factor receptor)
- Ifng (interferon gamma)
- Cxcr2 (C-X-C motif chemokine receptor 2)
- Lta (lymphotoxin A)
- Cd81 (CD81 antigen)
